Organism: Mus musculus
Source: NCI-Nature Pathway Interaction Database, Enrichment Map gene sets
Note: members projected from human orthologs

Genes (41):
Ccn1, Cd47, Col1a1, Col1a2, Col4a1, Col4a3, Col4a4, Col4a5, Col4a6, Edil3, F11r, Fbn1, Fga, Fgb, Fgg, Fn1, Ibsp, Itga2b, Itgav, Itgb3, Kdr, L1cam, Lama4, Lamb1, Lamc1,
Pdgfb, Pdgfrb, Pecam1, Plau, Plaur, Sdc1, Sdc4, Sphk1, Spp1, Tgfbi, Tgfbr2, Thbs1, Thy1, Tnc, Vegfa, Vtn

Pathway: Beta3 integrin cell surface interactions
